# adult persistent motor neuron 13-Ib A1

Organism: Drosophila melanogaster
Source: Alliance of Genome Resources curated wild-type expression

Motor neuron of the adult that develops from the larval VL2 motor neuron (MN13-Ib) in abdominal segment 1. During metamorphosis, it is remodeled to target the newly-formed metathoracic lateral intersegmental muscle 80. This neuron persists into adulthood (Banerjee et al., 2016).

Genes expressed here (1):
- exex (extra-extra): (pharate adult stage P8, in situ reporter) PMID:27168166; (adult stage, in situ reporter) PMID:27168166; 1 more

Identifier: FBbt:00047498
Parent terms: is a lineage NB3-1 primary motor neuron; is a adult persistent motor neuron
